Organism: Homo sapiens
Source: Enrichr library Rummagene transcription factors
Set type: gene sets mined from supplementary tables of open-access papers
Resource: https://rummagene.com/

Genes (26):
PKIA, CLEC18A, NPPA, TRA2B, PTP4A3, MIER1, DTX4, HNRNPCL2, VWA5B2, IKBKB, MCHR1, HNRNPCL1, PARP6, CD6, RINL, PENK, GLOD5, RCE1, CWF19L2, WDR5B, HNRNPCL4, CLEC18C, DNAH3, CLEC18B, EEIG2,
HNRNPC

Gene list: PMC10363146-41598 2023 38681 MOESM1 ESM.pdf-480-AEBP1 AEBP1
Study: PMC10363146
